Organism: Homo sapiens
Source: DGIdb

Targets (20):
- BGLAP (bone gamma-carboxyglutamate protein): NCI
- CRMP1 (collapsin response mediator protein 1): NCI
- CSF2 (colony stimulating factor 2): NCI
- CTLA4 (cytotoxic T-lymphocyte associated protein 4): NCI
- CXCL8 (C-X-C motif chemokine ligand 8): NCI
- CYP7B1 (cytochrome P450 family 7 subfamily B member 1): NCI
- DPYSL3 (dihydropyrimidinase like 3): NCI
- EHMT2 (euchromatic histone lysine methyltransferase 2): DTC
- FCGR3B (Fc gamma receptor IIIb): NCI
- GFAP (glial fibrillary acidic protein): NCI
- HLA-B (major histocompatibility complex, class I, B): PharmGKB
- HLA-DRB1 (major histocompatibility complex, class II, DR beta 1): PharmGKB
- IL2RA (interleukin 2 receptor subunit alpha): NCI
- JUN (Jun proto-oncogene, AP-1 transcription factor subunit): DTC
- LEP (leptin): NCI
- NOX3 (NADPH oxidase 3): PharmGKB
- TAS2R38 (taste 2 receptor member 38): agonist; GuideToPharmacology
- TNF (tumor necrosis factor): NCI
- TP53 (tumor protein p53): NCI
- TPO (thyroid peroxidase): inhibitor; ChEMBL, GuideToPharmacology, TEND, TTD, TdgClinicalTrial

Compound: METHIMAZOLE
